# Distal hereditary motor neuropathy type 5

Organism: Homo sapiens
Source: Orphanet rare diseases and associated genes

A rare autosomal dominant distal hereditary motor neuropathy disease characterized by muscle weakness and wasting predominantly affecting the hands, in particular the thenar and first dorsal interosseus muscles, and/or marked foot deformity and gait disturbance. Sensation is normal, although reduced response to vibration has been described. The disease is slowly progressive with an age of onset within the first few decades of life.

Associated genes (3):
- GARS1 (glycyl-tRNA synthetase 1): disease-causing germline mutation(s), PMID:20301420 PMID:12690580
- REEP1 (receptor accessory protein 1): disease-causing germline mutation(s), PMID:22703882
- BSCL2 (BSCL2 lipid droplet biogenesis associated, seipin): disease-causing germline mutation(s), PMID:14981520

Identifier: ORPHA:139536
Parent terms: is a Autosomal dominant distal hereditary motor neuropathy
